Organism: Candida albicans SC5314
Source: Candida Genome Database phenotype annotations

Genes whose perturbation gives this phenotype (1):
- TUB2 (beta-1 tubulin): unspecified, heterozygous diploid, classical genetics, during hyphal growth PMID:16215177

Phenotype: cell cycle progression through the G1/S phase transition: delayed
Progression of cells from G1 phase to S phase of the mitotic cell cycle.
